Phenotype: resistance to chemicals: decreased (FR171456)
Species: Saccharomyces cerevisiae S288C
Database: Saccharomyces Genome Database phenotype annotations
Parent terms: is a resistance to chemicals: decreased

Genes whose perturbation gives this phenotype (3):
- ERG26 (sterol-4-alpha-carboxylate 3-dehydrogenase (decarboxylating)): null, heterozygous diploid, competitive growth, shows the most significant hypersensitivity in haploinsufficiency profiling (HIP) PMID:26456460
- SET6 (Set6p): null, heterozygous diploid, competitive growth, significant hypersensitivity in haploinsufficiency profiling (HIP) PMID:26456460
- YOR1 (ATP-binding cassette transporter YOR1): null, homozygous diploid, competitive growth, significant hypersensitivity in homozygous profiling (HOP) PMID:26456460
